Organism: Homo sapiens
Source: miEAA, NPInter mature

microRNAs (100):
hsa-miR-3133 hsa-miR-144-3p hsa-miR-1260a hsa-miR-573 hsa-miR-221-3p hsa-miR-3148 hsa-miR-520h hsa-miR-761 hsa-miR-3120-3p hsa-miR-125a-3p hsa-miR-20b-3p hsa-miR-520g-3p hsa-miR-212-3p hsa-miR-9-3p hsa-miR-185-3p hsa-miR-4306 hsa-miR-339-3p hsa-miR-379-3p hsa-miR-497-3p hsa-miR-331-3p hsa-miR-3126-3p hsa-miR-199b-3p hsa-miR-374b-3p hsa-miR-548b-3p hsa-miR-3129-5p
hsa-miR-561-3p hsa-miR-18b-3p hsa-miR-6838-5p hsa-miR-589-3p hsa-miR-450b-3p hsa-miR-4268 hsa-miR-182-3p hsa-miR-1226-3p hsa-miR-23b-3p hsa-miR-365a-3p hsa-miR-621 hsa-miR-3144-3p hsa-miR-545-3p hsa-miR-424-3p hsa-miR-15b-3p hsa-miR-4308 hsa-miR-28-3p hsa-miR-222-3p hsa-miR-130a-3p hsa-miR-31-3p hsa-miR-214-3p hsa-miR-7-1-3p hsa-miR-1279 hsa-miR-3168 hsa-miR-875-3p
hsa-miR-3065-3p hsa-miR-16-1-3p hsa-miR-324-3p hsa-miR-103a-2-5p hsa-miR-495-3p hsa-miR-1251-5p hsa-miR-590-3p hsa-miR-409-5p hsa-miR-195-3p hsa-miR-583 hsa-miR-1323 hsa-miR-3173-3p hsa-miR-2276-3p hsa-miR-421 hsa-miR-194-5p hsa-miR-107 hsa-miR-376c-3p hsa-miR-101-3p hsa-miR-4279 hsa-miR-199a-3p hsa-miR-646 hsa-miR-570-3p hsa-miR-186-3p hsa-miR-148a-3p hsa-miR-146a-3p
hsa-miR-1321 hsa-miR-1910-5p hsa-miR-15a-3p hsa-miR-335-3p hsa-miR-548n hsa-miR-503-5p hsa-miR-7-2-3p hsa-miR-551b-3p hsa-miR-548t-5p hsa-miR-377-3p hsa-miR-376b-3p hsa-miR-802 hsa-miR-505-3p hsa-miR-148b-3p hsa-miR-325 hsa-miR-132-3p hsa-miR-765 hsa-miR-23a-3p hsa-miR-18a-3p hsa-miR-548o-3p hsa-miR-4277 hsa-miR-624-3p hsa-miR-593-3p hsa-miR-708-3p hsa-miR-340-3p

microRNA set: RBM6
